abnormal urinary bladder morphology
Mus musculus, Mouse Genome Informatics, Mammalian Phenotype annotations of single-gene genotypes

any structural anomaly of the distensible musculomembranous organ that serves to collect and store urine excreted by the kidneys

Identifier: MP:0000538
Synonyms: abnormal cystis urinaria morphology; abnormal urocyst morphology; abnormal urocystis morphology; abnormal vesica morphology; abnormal vesica urinaria morphology
Parent terms: is a abnormal renal/urinary system morphology
Child terms with annotated genes: distended urinary bladder (25); abnormal urinary bladder urothelium morphology (12); urinary bladder hypoplasia (6); absent urinary bladder (6); increased urinary bladder carcinoma incidence (2); urinary bladder obstruction (25); cystolithiasis (17); abnormal urinary bladder mucosa morphology (1); urinary bladder fibrosis (3); abnormal urinary bladder vasculature morphology (1); abnormal urinary bladder detrusor smooth muscle morphology (6); abnormal urinary bladder neck morphology (1); abnormal urinary bladder weight (6); urinary bladder cyst (1); vesicovaginal fistula (1); enlarged urinary bladder (102); urinary bladder exstrophy (1)

Genes whose perturbation gives this phenotype (80):
- Odf4 (outer dense fiber of sperm tails 4): Odf4<tm1.1(KOMP)Vlcg>/Odf4<tm1.1(KOMP)Vlcg>
- Fbn1 (fibrillin 1): Fbn1<Tsk>/Fbn1<+> PMID:1433576
- Gfra1 (glial cell line derived neurotrophic factor family receptor alpha 1): Gfra1<tm1Jmi>/Gfra1<tm1Jmi> PMID:9728913
- Chrnb4 (cholinergic receptor, nicotinic, beta polypeptide 4): Chrnb4<tm1Mdb>/Chrnb4<tm1Mdb> PMID:10531434
- Wnt5a (WNT family member 5A): Wnt5a<tm1Amc>/Wnt5a<tm1Amc> PMID:19577771
- Eif4enif1 (eukaryotic translation initiation factor 4E nuclear import factor 1): Eif4enif1<em1(IMPC)Tcp>/Eif4enif1<em1(IMPC)Tcp>
- Nos1ap (nitric oxide synthase 1 (neuronal) adaptor protein): Nos1ap<tm1b(KOMP)Wtsi>/Nos1ap<tm1b(KOMP)Wtsi>
- Pdik1l (PDLIM1 interacting kinase 1 like): Pdik1l<em1(IMPC)Mbp>/Pdik1l<em1(IMPC)Mbp>
- Dach2 (dachshund family transcription factor 2): Dach2<em1(IMPC)Ccpcz>/Dach2<em1(IMPC)Ccpcz>
- Dennd2c (DENN domain containing 2C): Dennd2c<tm1b(KOMP)Wtsi>/Dennd2c<tm1b(KOMP)Wtsi>
- Cops7a (COP9 signalosome subunit 7A): Cops7a<tm1b(KOMP)Mbp>/Cops7a<tm1b(KOMP)Mbp>
- Plppr5 (phospholipid phosphatase related 5): Plppr5<em1(IMPC)Ccpcz>/Plppr5<em1(IMPC)Ccpcz>
- Fbxo25 (F-box protein 25): Fbxo25<em1(IMPC)Ccpcz>/Fbxo25<em1(IMPC)Ccpcz>
- Slitrk5 (SLIT and NTRK-like family, member 5): Slitrk5<em1(IMPC)Mbp>/Slitrk5<em1(IMPC)Mbp>
- Pdgfd (platelet-derived growth factor, D polypeptide): Pdgfd<em1(IMPC)Ccpcz>/Pdgfd<em1(IMPC)Ccpcz>
- Disp3 (dispatched RND transporter family member 3): Disp3<em1(IMPC)Mbp>/Disp3<em1(IMPC)Mbp>
- Stag1 (STAG1 cohesin complex component): Stag1<em1(IMPC)Mbp>/Stag1<+>
- Tnfaip8l1 (tumor necrosis factor, alpha-induced protein 8-like 1): Tnfaip8l1<em1(IMPC)Mbp>/Tnfaip8l1<em1(IMPC)Mbp>
- Abhd11 (abhydrolase domain containing 11): Abhd11<em1(IMPC)Mbp>/Abhd11<em1(IMPC)Mbp>
- Papolb (poly (A) polymerase beta (testis specific)): Papolb<tm1.1(KOMP)Vlcg>/Papolb<tm1.1(KOMP)Vlcg>
- Crx (cone-rod homeobox): Crx<em1(IMPC)Ccpcz>/Crx<em1(IMPC)Ccpcz>
- Ret (ret proto-oncogene): Ret<tm1Cti>/Ret<tm1Cti> PMID:16565500
- Pcsk5 (proprotein convertase subtilisin/kexin type 5): Pcsk5<vcc>/Pcsk5<vcc> PMID:18519639
- Caskin1 (CASK interacting protein 1): Caskin1<tm1b(KOMP)Wtsi>/Caskin1<+>
- Krt72 (keratin 72): Krt72<em1(IMPC)Ccpcz>/Krt72<em1(IMPC)Ccpcz>
- Atf2 (activating transcription factor 2): Atf2<tm1b(EUCOMM)Hmgu>/Atf2<+>
- Ddb1 (damage specific DNA binding protein 1): Ddb1<em1(IMPC)Ccpcz>/Ddb1<+>
- Cacnb2 (calcium channel, voltage-dependent, beta 2 subunit): Cacnb2<tm1.1(KOMP)Vlcg>/Cacnb2<tm1.1(KOMP)Vlcg>
- Ubtf (upstream binding transcription factor, RNA polymerase I): Ubtf<em1(IMPC)Mbp>/Ubtf<+>
- Drgx (dorsal root ganglia homeobox): Drgx<em1(IMPC)Mbp>/Drgx<+>
- Ipo7 (importin 7): Ipo7<em1(IMPC)Mbp>/Ipo7<+>
- Aprt (adenine phosphoribosyl transferase): Aprt<tm1Dwm>/Aprt<tm1Dwm> PMID:8864750
- Awat2 (acyl-CoA wax alcohol acyltransferase 2): Awat2<em1(IMPC)Mbp>/Y
- Aadac (arylacetamide deacetylase): Aadac<em1(IMPC)Mbp>/Aadac<em1(IMPC)Mbp>
- Insig1 (insulin induced gene 1): Insig1<em1(IMPC)Ccpcz>/Insig1<em1(IMPC)Ccpcz>
- Ddi2 (DNA-damage inducible protein 2): Ddi2<tm1b(EUCOMM)Hmgu>/Ddi2<+>
- Zfp236 (zinc finger protein 236): Zfp236<em1(IMPC)Mbp>/Zfp236<+>
- Brinp3 (bone morphogenetic protein/retinoic acid inducible neural specific 3): Brinp3<em1(IMPC)Ccpcz>/Brinp3<em1(IMPC)Ccpcz>
- Aopep (aminopeptidase O): Aopep<tm1b(KOMP)Wtsi>/Aopep<tm1b(KOMP)Wtsi>
- Esr2 (estrogen receptor 2 (beta)): Esr2<tm1Unc>/Esr2<tm1Unc> PMID:17522255
- Ptk6 (PTK6 protein tyrosine kinase 6): Ptk6<tm1b(EUCOMM)Wtsi>/Ptk6<tm1b(EUCOMM)Wtsi>
- Ephb1 (Eph receptor B1): Ephb1<em1(IMPC)Mbp>/Ephb1<em1(IMPC)Mbp>
- AU021092 (expressed sequence AU021092): AU021092<tm1b(KOMP)Wtsi>/AU021092<tm1b(KOMP)Wtsi>
- Or1e21 (olfactory receptor family 1 subfamily E member 21): Or1e21<em1(IMPC)Mbp>/Or1e21<em1(IMPC)Mbp>
- Meis3 (Meis homeobox 3): Meis3<tm1b(EUCOMM)Hmgu>/Meis3<tm1b(EUCOMM)Hmgu>
- Pramel12 (PRAME like 12): Pramel12<em1(IMPC)Mbp>/Pramel12<em1(IMPC)Mbp>
- Naa38 (N(alpha)-acetyltransferase 38, NatC auxiliary subunit): Naa38<em1(IMPC)Ccpcz>/Naa38<+>
- Arih2 (ariadne RBR E3 ubiquitin protein ligase 2): Arih2<tm1.1(KOMP)Vlcg>/Arih2<+>
- Tulp4 (TUB like protein 4): Tulp4<em1(IMPC)Mbp>/Tulp4<+>
- Lmod3 (leiomodin 3 (fetal)): Lmod3<em1(IMPC)Mbp>/Lmod3<em1(IMPC)Mbp>
- Grem1 (gremlin 1, DAN family BMP antagonist): Grem1<tm1Azun>/Grem1<tm1Azun> PMID:15201225
- Lrrtm2 (leucine rich repeat transmembrane neuronal 2): Lrrtm2<em1(IMPC)Mbp>/Lrrtm2<em1(IMPC)Mbp>
- Afdn (afadin, adherens junction formation factor): Afdn<em1(IMPC)Mbp>/Afdn<+>
- Rras2 (RAS oncogene related 2): Rras2<em1(IMPC)Ccpcz>/Rras2<em1(IMPC)Ccpcz>
- Foxo4 (forkhead box O4): Foxo4<tm1.1(KOMP)Vlcg>/Y
- Hcar2 (hydroxycarboxylic acid receptor 2): Hcar2<em1(IMPC)Ccpcz>/Hcar2<em1(IMPC)Ccpcz>
- Entr1 (endosome associated trafficking regulator 1): Entr1<em1(IMPC)Mbp>/Entr1<em1(IMPC)Mbp>
- H2-Q10 (histocompatibility 2, Q region locus 10): H2-Q10<tm1.1(KOMP)Mbp>/H2-Q10<tm1.1(KOMP)Mbp>
- Nhlh2 (nescient helix loop helix 2): Nhlh2<em1(IMPC)Mbp>/Nhlh2<em1(IMPC)Mbp>
- Clcnkb (chloride channel, voltage-sensitive Kb): Clcnkb<em1(IMPC)Mbp>/Clcnkb<em1(IMPC)Mbp>
- Bmerb1 (bMERB domain containing 1): Bmerb1<em1(IMPC)Ccpcz>/Bmerb1<em1(IMPC)Ccpcz>
- Ssu2 (ssu-2 homolog): Ssu2<em1(IMPC)Ccpcz>/Ssu2<em1(IMPC)Ccpcz>
- Htr3a (5-hydroxytryptamine (serotonin) receptor 3A): Htr3a<tm1Ckn>/Htr3a<tm1Ckn> PMID:15201326
- Rnf128 (ring finger protein 128): Rnf128<tm1.1(KOMP)Vlcg>/Y
- Myh11 (myosin, heavy polypeptide 11, smooth muscle): Myh11<tm1Bdr>/Myh11<tm1Bdr> PMID:10854329
- Piezo1 (piezo-type mechanosensitive ion channel component 1): Piezo1<tm1b(KOMP)Wtsi>/Piezo1<+>
- Cdk12 (cyclin dependent kinase 12): Cdk12<em1(IMPC)Tcp>/Cdk12<+>
- Hnrnpa1 (heterogeneous nuclear ribonucleoprotein A1): Hnrnpa1<tm1.1Cyf>/Hnrnpa1<tm1.1Cyf> PMID:28077597
- Rnd2 (Rho family GTPase 2): Rnd2<em1(IMPC)Mbp>/Rnd2<em1(IMPC)Mbp>
- Proser2 (proline and serine rich 2): Proser2<em1(IMPC)Ccpcz>/Proser2<em1(IMPC)Ccpcz>
- Chrm3 (cholinergic receptor, muscarinic 3, cardiac): Chrm3<tm1Mmt>/Chrm3<tm1Mmt> PMID:10944224
- Cdc50b (cell division cycle 50 P4-ATPase accessory subunit B): Tmem30b<tm1b(EUCOMM)Wtsi>/Tmem30b<tm1b(EUCOMM)Wtsi>
- Pdgfb (platelet derived growth factor subunit B): Pdgfb<tm1Cbet>/Pdgfb<tm1Cbet> PMID:7958863
- Myocd (myocardin): Myocd<em1Blk>/Myocd<tm1.1Msp> PMID:31513549
- Ahr (aryl-hydrocarbon receptor): Ahr<tm1Yfk>/Ahr<tm1Yfk> PMID:22232670
- Actl7b (actin-like 7b): Actl7b<tm1.1(KOMP)Vlcg>/Actl7b<tm1.1(KOMP)Vlcg>
- Dnase1 (deoxyribonuclease I): Dnase1<tm1.1(KOMP)Vlcg>/Dnase1<tm1.1(KOMP)Vlcg>
- Slc3a1 (solute carrier family 3, member 1): Slc3a1<tm1.1(KOMP)Vlcg>/Slc3a1<tm1.1(KOMP)Vlcg>
- MGI:3641657: Gm10800<em1(IMPC)Mbp>/Gm10800<em1(IMPC)Mbp>
- Plod3 (procollagen-lysine, 2-oxoglutarate 5-dioxygenase 3): Plod3<tm1.1(KOMP)Wtsi>/Plod3<+>

Further genes annotated to more specific terms (149):
Tnfrsf11b, Tenm4, Cacna2d1, Trim13, Dip2c, Cckar, Btf3, Rxfp2, Ppfibp2, Upk1a, Brd9, Dh, Pst, Larp1, Mcoln1, Ttc1, Erf, Abhd17c, Hsd17b4, Mgrn1, Rttn, Spz1, Mogat1, Ltap1, Fbxw10,
Ulk3, Dis3l2, Ar, Arrdc4, Slc7a9, C2cd3, Chrna3, Nt5e, H2bc4, Sgsh, Psma8, Pramel1, Spata46, Actg2, Dmtf1, Arih1, Ggh, Hgsnat, Sgpl1, Chtop, Edc3, Skic3, Lamc2, Myo6, Plekha5,
Rnase11, Cab39l, Sh3pxd2a, Slc36a1, Gnptab, Gstk1, Cavin1, Foxr1, Abi2, Adamtsl3, Rab39b, Aass, Fndc3b, Neu1, Katnal2, Myl9, Atp8b1, Ptch2, Katnal1, Ctps1, Slc30a2, Mrgprb2, Zfyve26, Htatip2, Nhsl2,
Mical2, Dact1, Spns3, Calcoco1, Mirc33, Aga, Dnai2, Ids, Erlin1, Cald1, Gls2, Maf, Syce2, Gbx1, Alg6, Tmem8b, Hoxa13, Hpse2, Uox, Trp63, Gramd2a, Cwc22, Tanc1, Pcdhb13, Nexmif,
srn, Dhcr7, Ccnb1, Kctd3, Fuca1, Ypel2, Polr1b, Top2a, Chd5, Atl3, Phip, Col6a3, Tceal3, Sestd1, Dync2i1, Rabgap1, Fhip1b, Chsy1, Vps33a, Dym, Polr3d, Pgbd1, Nmnat2, Nelfa, Bdp1,
Polr3a, Golt1b, Tmem74, Ptp4a1, Rad54l2, Jade2, Myh8, Dbndd2, Elp1, Hdgfl3, Sbf1, Mocs2, Snd1, Lpar6, Prdm4, Atp6v0a4, Ppt2, Alad, Khsrp, Gars1, Otc, Itgb4, Trappc1, Maz
